neurogenic bladder
Mus musculus, Mouse Genome Informatics, Mammalian Phenotype annotations of single-gene genotypes

defective functioning of the bladder due to impaired innervation, either within the CNS or the PNS

Identifier: MP:0005302
Synonyms: neuropathic bladder
Parent terms: is a abnormal innervation; is a abnormal urinary bladder physiology

Genes whose perturbation gives this phenotype (4):
- Psap (prosaposin): Psap<tm2Suz>/Psap<tm2Suz> PMID:11371512
- Elp1 (elongator complex protein 1): Elp1<tm1.2Id>/Elp1<tm1.2Id> PMID:22922231; Elp1<tm1.1Id>/Elp1<tm1.2Id> PMID:22922231
- Htr3a (5-hydroxytryptamine (serotonin) receptor 3A): Htr3a<tm1Ckn>/Htr3a<tm1Ckn> PMID:15201326
- Aga (aspartylglucosaminidase): Aga<tm1Vk>/Aga<tm1Vk> PMID:9777961
